# CXXC4 (CXXC finger protein 4)

Organism: Homo sapiens
Source: ChEA3 tissue library, urinary
Content: genes co-expressed with the factor in samples of this tissue

Co-expressed genes (300):
FOXB2, HOXC12, REPS2, GSG1L, STUM, DISP2, ZIC5, EGR3, NKX2-3, NOVA2, OAZ2, HMGB3, MUM1, ZFHX3, SP8, HS3ST4, FOXF2, AMY2A, CPA2, CLPS, CPA1, PNLIP, CELA3A, CTRB2, CTRB1,
DNM1P47, ELOA3P, SLC38A9, RP5-1108M17.5, CPB1, EML2, SAMD13, SSPOP, H4C16, POU3F2, PRMT7, FBXO9, SYCN, ZNF485, RAB37, GUSBP9, CTB-159G17.4, H4C11, CTD-2369P2.10, CACNA1G, BANP, MICOS10-NBL1, BMP8B, NXPE2P1, ATP7B,
ATP5PD, ZNF500, ZMAT5, NOX5, ODAD1, KATNIP, H4C5, FEZF2, RP11-177B4.1, H4C3, GP2, AC005086.3, COL25A1, CELA3B, OBSCN, OSBPL10, ASAH2B, SDHAP1, GPR137C, RP11-497H16.7, EFCAB12, RP11-1021N1.1, TBC1D3B, KDM4B, AP3B2,
PLA2G10, GOLGA2P9, OR4M1, H4C2, AC104057.1, DUX4L19, ABHD17AP9, RP11-98J23.1, CD6, RASGEF1C, GTF2IRD2B, DUX4L33, NDRG3, PNLIPRP2, RP11-822E23.6, KRT19P2, BSNDP1, HS3ST2, MRPL20, NOBOX, H2AC21, H2BC4, POU3F3, TNRC18P1, AOPEP,
KIF26B, CHEK2P2, DUX4L25, ARGFXP1, DUX4L16, DNAI4, MAPK9, RP11-216M21.1, DACT3, H4C8, ZNF624, ZFPM2, RARRES2P10, UBXN7, ABCD1P2, PHLDB3, PRIM2, ECM1P1, ICA1L, FBXW7, FAM166AP6, HM190170.1, RGS9, PKD1P1, FBXO46,
RP11-98J23.2, OR4K5, HTATSF1, CLUHP11, SAPCD2P1, ZNF609, RP11-147B8.4, CROCC, SPATA31E3P, RP13-726E6.2, DUX4L18, H2BC8, HYDIN, RP11-726G1.1, VN1R33P, DUX4L26, C16orf54, PPP1R26P5, CT476828.20, PLA2G1B, ADAMTS17, PKD1, TSNARE1, CT476828.21, CT476828.5,
RP5-1121H13.1, C12orf60, DIS3L2, PGAP1, AC144838.2, COL16A1, PTPRVP, KIAA0586, EIF1AD, RP11-250H24.2, H1-3, SLC1A6, NUGGC, RP11-548K12.5, GUSBP4, CICP14, NBPF10, ELOA2, H2BC9, CNN2P7, ACVR2A, ZSWIM1, SNED1, CACNA1C, DUX4L34,
GAD2, KLF18, RP11-494K3.2, C14orf93, RP11-356I18.1, CCDC71, DUX4L17, FGGY, UAP1L1, DCLK2, RP11-359P18.5, TRBJ2-2, CU104787.1, TARS2P1, CROCCP3, H4C4, FAM90A15, NRSN1, MICA, RP11-670N15.2, TPTE2P5, RP11-12A20.6, TRPS1, LARGE1, RP11-321E2.2,
PTPN22, DNM1P51, RP13-279N23.2, CACNA2D3, RP11-763B22.7, ENPP7P4, RPL9P16, USP17L21, RP11-89C3.2, FAM13B, FAM47B, H4C14, INMT, IGLV3-31, SDHAP2, RP11-498M14.2, NBPF26, ARHGAP10, RP11-206L10.8, UNC13C, USP17L5, PWWP2AP1, RP11-666A1.7, EHMT1, GUSBP1,
MARCKSL1P2, H4C6, IRX1P1, SPATA6, NMNAT1, FANCL, H2AC6, SLC28A2, C10orf120, OR4K1, RP11-460E7.8, EMILIN1, CEP70, HDAC4, CLXN, RARRES2P7, MZB1, RP11-452D2.2, PLCB1, MARK4, PRAMEF22, DISC1, BMP8A, SLC22A25, SCMH1,
KRTAP10-7, RP11-1415C14.4, RP4-666O22.3, NPAS3, H4C1, ZSCAN5A, CH17-472G23.4, RP11-404F10.5, COX5BP8, KRTAP10-2, KRTAP21-4P, YY1AP1, DNAH1, PCGF3, RP11-308D16.2, CCZ1B, OR9S24P, PLCL1, PHLPP1, NBPF19, PRDM11, SETBP1, TANC1, CROCCP2, RP11-1305N21.3,
CRAMP1, SLC30A4, NEFHP1, NBPF12, AKR1E2, MAS1LP2, RP11-345E19.2, COL8A2, KRTAP4-16, BOD1P2, ZNF124, TTBK2, DUSP29, RP11-135M8__A.1, OR4A6P, ST8SIA1, LZIC, AC002429.5, ROCK1P1, LINC00680, RP11-632K20.6, SGSM2, PMS2P3, OR10N1P, RP11-163O19.1
